P wave duration (observable entity)
Homo sapiens, DisGeNET, all sources

UMLS: C0429021
Class: Clinical Attribute

Score 0.1 to 0.3 (10):
- CAMK2D (calcium/calmodulin dependent protein kinase II delta)
- CAV1 (caveolin 1)
- EPAS1 (endothelial PAS domain protein 1)
- KCND3 (potassium voltage-gated channel subfamily D member 3)
- MYH6 (myosin heavy chain 6)
- SCN5A (sodium voltage-gated channel alpha subunit 5)
- SCN10A (sodium voltage-gated channel alpha subunit 10)
- TBX5 (T-box transcription factor 5)
- FADS2 (fatty acid desaturase 2)
- SSBP3 (single stranded DNA binding protein 3)
